# carbohydrate derivative metabolic process

Organism: Homo sapiens
Source: Gene Ontology annotations
Aspect: biological process
Further genes annotated only to more specific terms: 836
Evidence codes: IEA electronic annotation

The chemical reactions and pathways involving carbohydrate derivative.

Genes annotated directly: involved in, IEA (23):
- B3GALNT1 (beta-1,3-N-acetylgalactosaminyltransferase 1 (Globoside blood group))
- B3GALT1 (beta-1,3-galactosyltransferase 1)
- B3GALT2 (beta-1,3-galactosyltransferase 2)
- B3GALT4 (beta-1,3-galactosyltransferase 4)
- B3GALT5 (beta-1,3-galactosyltransferase 5)
- B3GALT9 (beta-1,3-galactosyltransferase 9)
- B3GNT5 (UDP-GlcNAc:betaGal beta-1,3-N-acetylglucosaminyltransferase 5)
- B3GNT8 (UDP-GlcNAc:betaGal beta-1,3-N-acetylglucosaminyltransferase 8)
- B3GNT9 (UDP-GlcNAc:betaGal beta-1,3-N-acetylglucosaminyltransferase 9)
- DCK (deoxycytidine kinase)
- DGUOK (deoxyguanosine kinase)
- DNPH1 (2'-deoxynucleoside 5'-phosphate N-hydrolase 1)
- GCKR (glucokinase regulator)
- GFPT1 (glutamine--fructose-6-phosphate transaminase 1)
- GFPT2 (glutamine--fructose-6-phosphate transaminase 2)
- GPI (glucose-6-phosphate isomerase)
- HEXA (hexosaminidase subunit alpha)
- HEXB (hexosaminidase subunit beta)
- HK1 (hexokinase 1)
- HK2 (hexokinase 2)
- HKDC1 (hexokinase domain containing 1)
- NAGLU (N-acetyl-alpha-glucosaminidase)
- TYMP (thymidine phosphorylase)

Identifier: GO:1901135
Synonyms: carbohydrate derivative metabolism
Parent terms: is a metabolic process
Child terms with annotated genes: fructose 6-phosphate metabolic process (12); fructose 2,6-bisphosphate metabolic process (4); aminoglycan metabolic process (72); amino sugar metabolic process (42); pentose-phosphate shunt, oxidative branch (4); glycoprotein metabolic process (322); nucleoside metabolic process (49); nucleotide-sugar metabolic process (42); 2'-deoxyribonucleotide metabolic process (51); glycoside metabolic process (17); glyceraldehyde-3-phosphate metabolic process (9); ribose phosphate metabolic process (299); fructose 1,6-bisphosphate metabolic process (6); beta-D-galactose catabolic process via UDP-galactose, Leloir pathway (5); glucose 6-phosphate metabolic process (23); D-xylulose 5-phosphate metabolic process (1); alditol phosphate metabolic process (13); carbohydrate derivative catabolic process (198); carbohydrate derivative biosynthetic process (545); liposaccharide metabolic process (112)
